hemidesmosome
Homo sapiens, Gene Ontology annotations

A cell-substrate junction (attachment structure) found in epithelial cells that links intermediate filaments to extracellular matrices via transmembrane complexes. In vertebrates, hemidesmosomes mediate contact between the basal side of epithelial cells and the basal lamina. In C. elegans, hemidesmosomes connect epithelial cells to distinct extracellular matrices on both the apical and basal cell surfaces.

Identifier: GO:0030056
Parent terms: is a cell-substrate junction
Aspect: cellular component
Evidence codes: IBA biological aspect of ancestor; IDA direct assay; IEA electronic annotation; ISS sequence or structural similarity; TAS traceable author statement

Genes annotated directly (9):
- ITGA6 (integrin subunit alpha 6): located in, IEA
- PLEC (plectin): is active in, IBA; IEA | located in, IDA PMID:12482924; IEA
- EPPK1 (epiplakin 1): located in, IDA PMID:23398049; IEA
- LAMA3 (laminin subunit alpha 3): located in, IEA
- ARHGEF40 (Rho guanine nucleotide exchange factor 40): located in, IEA
- DST (dystonin): is active in, IBA | located in, TAS PMID:11375975; IDA PMID:12482924; TAS PMID:8575775; IEA
- ITGB4 (integrin subunit beta 4): located in, IDA PMID:12482924; IEA
- ERBIN (erbb2 interacting protein): located in, IDA PMID:11375975; IEA
- COL17A1 (collagen type XVII alpha 1 chain): is active in, IBA | located in, IDA PMID:12482924; IEA

Shown not to apply (1):
- JUP (junction plakoglobin): located in, ISS
